Organism: Homo sapiens
Source: DISEASES (Jensen lab), knowledge channel; confidence from 1 to 5

Genes annotated directly (1):
- GM2A (ganglioside GM2 activator): confidence 5, MedlinePlus

Term: GM2 gangliosidosis, AB variant
A GM2 gangliosidosis that is characterized by normal hexosaminidase A (HEXA) and hexosaminidase B (HEXB) but the inability to form a functional GM2 activator complex.
Identifier: DOID:4795
Synonyms: Activator Deficiency GM2 Gangliosidosis; Activator Deficient Tay Sachs Disease; Activator-Deficient Tay-Sachs Diseases; Gangliosidosis GM2, Type AB; GM2 Activator Deficiencies; GM2 activator deficiency
Parent terms: is a Tay-Sachs disease
